Organism: Homo sapiens
Source: Probes & Drugs

Targets (6):
- PDE4A (phosphodiesterase 4A): biochemical pActivity 5.77
- ADA (adenosine deaminase): inhibitor; biochemical pActivity 8.85
- PDE4B (phosphodiesterase 4B): biochemical pActivity 5.77
- PDE4D (phosphodiesterase 4D): biochemical pActivity 5.77
- PDE4C (phosphodiesterase 4C): biochemical pActivity 5.77
- PDE2A (phosphodiesterase 2A): biochemical pActivity 6.1

Compound: PD005531
